ST6GALNAC6 (Homo sapiens): relations recorded in curated interaction databases

ST6GALNAC6 interacts with A2ML1 (BioGRID) [PMID 33961781]; ACP3 (BioGRID) [PMID 33961781]; ALDH1A3 (BioGRID) [PMID 33961781]; ALOX12B (BioGRID) [PMID 33961781]; ANKRD46 (IntAct/BioGRID) [PMID 32296183]; ANXA1 (BioGRID) [PMID 33961781]; ANXA3 (BioGRID) [PMID 33961781]; ANXA8 (BioGRID) [PMID 33961781]; APOA1 (BioGRID) [PMID 33961781]; APOA4 (BioGRID) [PMID 33961781]; APOD (BioGRID) [PMID 33961781]; APOH (BioGRID) [PMID 33961781]; APP (BioGRID) [PMID 21244100]; ARG1 (BioGRID) [PMID 33961781]; ASPRV1 (BioGRID) [PMID 33961781]; ATXN1 (IntAct/BioGRID/HPRD) [PMID 16713569, 32814053]; ATXN1L (BioGRID) [PMID 16713569]; BAIAP2 (BioGRID) [PMID 33961781]; C3 (BioGRID) [PMID 33961781]; C4A (BioGRID) [PMID 33961781]; CALML3 (BioGRID) [PMID 33961781]; CALML5 (BioGRID) [PMID 33961781]; CANX (BioGRID) [PMID 33961781]; CAPG (BioGRID) [PMID 33961781]; CAPN1 (BioGRID) [PMID 33961781].
ST6GALNAC6 interacts with CAPNS2 (BioGRID) [PMID 33961781]; CASP14 (BioGRID) [PMID 33961781]; CD207 (BioGRID) [PMID 33961781]; CDH1 (BioGRID) [PMID 33961781]; CDK5RAP3 (BioGRID) [PMID 33961781]; CFH (BioGRID) [PMID 33961781]; CHD4 (BioGRID) [PMID 29907651]; CLU (BioGRID) [PMID 33961781]; CNN2 (BioGRID) [PMID 33961781]; CPA4 (BioGRID) [PMID 33961781]; CRYAB (BioGRID) [PMID 33961781]; CTSD (BioGRID) [PMID 32140098]; CTSV (BioGRID) [PMID 33961781]; CYP4F22 (BioGRID) [PMID 33961781]; DSG3 (BioGRID) [PMID 33961781]; DSP (BioGRID) [PMID 33961781]; EGR1 (BioGRID) [PMID 35997641]; EPPK1 (BioGRID) [PMID 33961781]; EVPL (BioGRID) [PMID 33961781]; EZH2 (BioGRID) [PMID 30654703]; FGA (BioGRID) [PMID 33961781]; FGB (BioGRID) [PMID 33961781]; FGG (BioGRID) [PMID 33961781]; FLG (BioGRID) [PMID 33961781]; GAR1 (BioGRID) [PMID 32140098].
ST6GALNAC6 interacts with GDPD3 (BioGRID) [PMID 33961781]; GM2A (BioGRID) [PMID 33961781]; H6PD (BioGRID) [PMID 33961781]; HACD3 (BioGRID) [PMID 32140098]; HAL (BioGRID) [PMID 33961781]; HNRNPA2B1 (BioGRID) [PMID 36171622]; HNRNPH1 (BioGRID) [PMID 26760575]; HP (BioGRID) [PMID 33961781]; HPX (BioGRID) [PMID 33961781]; HSPA5 (BioGRID) [PMID 33961781]; IGLL5 (BioGRID) [PMID 33961781]; IL1RN (BioGRID) [PMID 33961781]; IVL (BioGRID) [PMID 33961781]; JUP (BioGRID) [PMID 33961781]; KLK10 (BioGRID) [PMID 33961781]; KLK7 (BioGRID) [PMID 33961781]; LCN2 (BioGRID) [PMID 33961781]; LGALS7 (BioGRID) [PMID 33961781]; LGALS7B (BioGRID) [PMID 33961781]; LRP10 (IntAct/BioGRID) [PMID 32296183]; ME1 (BioGRID) [PMID 33961781]; MPC2 (BioGRID) [PMID 32140098]; MYC (IntAct) [PMID 21150319]; NCCRP1 (BioGRID) [PMID 33961781]; NDRG1 (BioGRID) [PMID 33961781].
ST6GALNAC6 interacts with NEDD4L (BioGRID) [PMID 32140098]; NEU2 (BioGRID) [PMID 33961781]; NIBAN2 (BioGRID) [PMID 33961781]; NONO (BioGRID) [PMID 21819346]; ORM1 (BioGRID) [PMID 33961781]; PINK1 (BioGRID) [PMID 32140098]; PKP1 (BioGRID) [PMID 33961781]; PKP3 (BioGRID) [PMID 33961781]; PLG (BioGRID) [PMID 33961781]; POF1B (BioGRID) [PMID 33961781]; PPL (BioGRID) [PMID 33961781]; PPP2R5A (BioGRID) [PMID 33961781]; PPP2R5B (BioGRID) [PMID 33961781]; PPP2R5C (BioGRID) [PMID 33961781]; PSMB8 (BioGRID) [PMID 33961781]; PSMD10 (BioGRID) [PMID 33961781]; QDPR (BioGRID) [PMID 33961781]; RAB25 (BioGRID) [PMID 33961781]; RAB38 (BioGRID) [PMID 33961781]; RIMBP2 (BioGRID) [PMID 32140098]; RNASE7 (BioGRID) [PMID 33961781]; RPRD1B (BioGRID) [PMID 36171622]; S100A14 (BioGRID) [PMID 33961781]; S100A16 (BioGRID) [PMID 33961781]; S100A2 (BioGRID) [PMID 33961781].
ST6GALNAC6 interacts with S100A4 (BioGRID) [PMID 33961781]; SDR16C5 (BioGRID) [PMID 33961781]; SDR9C7 (BioGRID) [PMID 33961781]; SERBP1 (IntAct/BioGRID) [PMID 30021884]; SERPINB3 (BioGRID) [PMID 33961781]; SERPINB4 (BioGRID) [PMID 33961781]; SERPINB5 (BioGRID) [PMID 33961781]; SFPQ (BioGRID) [PMID 32241891]; SPRR1A (BioGRID) [PMID 33961781]; SPRR1B (BioGRID) [PMID 33961781]; SQOR (BioGRID) [PMID 33961781]; SULT2B1 (BioGRID) [PMID 33961781]; SYNGR2 (BioGRID) [PMID 33961781]; TACSTD2 (BioGRID) [PMID 33961781]; TF (BioGRID) [PMID 33961781]; TGM1 (BioGRID) [PMID 33961781]; TMEM59 (BioGRID) [PMID 33961781]; TRAF6 (BioGRID) [PMID 31920708]; TRIM25 (BioGRID) [PMID 29117863]; TRIM29 (BioGRID) [PMID 33961781]; TUBB4A (BioGRID) [PMID 32140098]; TUBB4B (BioGRID) [PMID 32140098]; TYMP (BioGRID) [PMID 33961781]; USP9X (BioGRID) [PMID 32140098]; VTN (BioGRID) [PMID 33961781].
ST6GALNAC6 interacts with YAP1 (BioGRID) [PMID 31619268].